Organism: Homo sapiens
Source: TFLink, small- and large-scale evidence (part 2 of 5)

Targets, continued:
ANGPTL4, ST7L, DYM, COX20, KIF7, CAPNS1, ZBTB34, USP39, RNASE2, SCN5A, OSTN, LAP3, TRNAU1AP, SEC14L4, NCR3, TRBV20-1, ABHD15, SLC25A35, FSCN3, HABP4, PAAT, DDX50, CWF19L1, PTRH2, OR52B2,
DLG5, SWSAP1, TBL1Y, CLASRP, ELOC, ADARB1, MRPS17, BCL3, MYF5, APOL4, MPG, AP2A1, ENTREP2, POLR2L, PPP1R12B, PRR16, TNRC6B, ZNF184, PITPNM3, MAPK11, EEF2, EOLA1, PRSS53, TSPAN9, ARHGEF26,
CLP1, TEAD2, MAPDA, SDC2, GBGT1, THTPA, DMRTA1, POLE2, FAM163B, KRTAP19-4, LCP1, ACTL8, CNIH4, IL5, AFP, IFT22, GRM3, SLC36A1, NLN, GABPB1, SAMTOR, TMOD3, EEF1AKMT2, RGR, ZNF669,
LIPM, NFE2, TACR2, CCDC86, BPIFB4, ZNF641, ITGA2B, PECR, TMEM51, CYTH2, UBE3A, MTUS1, GJB7, SPMIP6, DNAAF19, BPI, HTR3A, RNF207, FSBP, HTR1F, PLXNA2, RIC3, MSRB1, SIRT1, EMB,
DSEL, RPUSD2, RAB40C, CLDN6, DCAF12, SFN, CAND2, EIF3M, ZSCAN2, SLC25A22, USP21, MISO1, TUBB, WDR41, FGFR1OP2, TARS1, SLC39A10, RELB, RPP25L, ZNF200, MYO1H, TLE3, PXN, SPARCL1, SNRPN,
CACNB3, USF3, TBC1D7, ARMC7, VXN, MYOCD, GPR158, OLFM1, PXDN, GRXCR2, CDC42SE1, PRPF38B, FBXO41, ANGPTL7, BORCS7-ASMT, VPS13C, ZNF684, MPI, SLC38A7, SDF4, ZDHHC13, DHX58, WDR7, TRIM25, BIK,
PAQR5, POLR2H, NOP10, PTS, PLAT, CFAP221, EXT1, RLF, PPP1R3B, FOXL2NB, OPLAH, DUSP16, ABHD2, STXBP5L, GRHPR, HPCAL1, RAP2B, FLRT1, DOK2, RASGEF1A, GABRB1, NFU1, LRIF1, PAQR3, ARMCX5,
C1QTNF6, SLC26A9, INSIG1, CYP4F22, EFHD1, MICU2, GRM5, NEDD4L, CZIB, ZNF670, MON2, BCAT2, OR2G2, EFHC2, LRP6, NOVA1, KCNJ10, BOD1, STX8, NAA40, VNN1, GLOD5, KCNS3, PIK3IP1, NXF1,
HSDL1, APOE, SYK, PRRT1, SCN4B, HBD, RNASEH2C, EZR, CDK8, TTC7B, LNP1, TMEM86A, TARM1, PREP, UBE2J1, ZCCHC18, TRIM21, CDK3, SELENOH, METTL14, C4orf33, PYCARD, RBM39, UMPS, ARL4D,
TBKBP1, BRCC3, SPRY2, RMP64, MSI1, SAYSD1, SLC1A2, NME5, KATNAL2, C1orf105, C2orf66, PLPPR3, SLC25A38, SLC25A26, SRM, B3GNT7, TMEM59L, INTS4, BMPER, CEBPG, EMD, OBI1, CA5A, GDA, TANGO2,
SLC25A1, LFNG, SMAP2, CLMP, COXFA4, KLHL6, CA14, FDXR, MRPL58, TAF15, ANKRD34A, TRIOBP, ARHGEF10, ARHGAP33, ESYT3, PTPN6, C18orf63, NBPF1, LSM4, IGKV2D-40, TMEM190, HTRA1, TCF3, NDUFS8, DNAH9,
ATXN3, PSMD12, BMS1, SLC35F2, SAMD4B, BSN, RSRC1, TSTD3P, B4GALT5, IGHV1-46, OXSM, UBXN6, C7orf57, NKX2-1, SACK1B, TUBB6, HHAT, CAPN12, ITGAE, TMEM116, CCDC116, LGALS1, SLC39A1, CR1L, KCNE2,
PRSS27, KNTC1, CASKIN2, ITGA9, BORCS6, GPR75, RIC1, SH3TC1, TMLHE, SMURF1, MATK, CEACAM5, BCDIN3D, ZNFX1, ZNF154, SERPINB6, MXRA8, IFT54, BTAF1, ANKRD27, UBTD1, KRABD5, SEC16A, NFKBIE, EXOSC5,
SPOCK1, HOXB7, TPD52, SKIL, LOXL4, EIF4EBP3, TNNI2, STUM, FKBP7, C4BPA, UBB, TBCA, SLC1A6, HDAC11, CFAP70, USP6, PPP1R12A, TMTC1, GNAT2, ZNF709, UBA5, UQCR11, ZNF777, VRTN, ZNF792,
AP5S1, POLM, HOMER1, CLEC14A, APOC1, ABCA8, DLC1, KLC4, JAG2, TRIM46, YIPF4, TRIM11, SIX6, EHD4, KDM3B, CAPS, LRRC8D, INKA2, SLC6A3, WFDC10B, TP53BP1, HCFC2, FCRL1, STRA6, CTDSP1,
GABARAPL1, LGALS3BP, EGFL7, TUBAL3, TRGJP1, SUGP2, SLFN13, TTC9, ZNF623, DELE1, MESP1, DCAF13, PATE3, PIEZO1, RGCC, SLC25A45, C12orf42, HTD2, NMNAT3, ZKSCAN1, LRRC47, CEP83, TRAJ22, PPP1R14A, SNX17,
SOCS7, DCBLD2, BRK1, REXO5, RP2, RAD51D, ZCCHC8, HEBP1, ZNF236, CHTF18, SERAC1, PRSS35, ADAM10, HELQ, UBE3B, CIAO3, USP38, ZNF621, LHFPL6, TCF7, ITGB1BP1, CEP89, VWA2, STAU1, SH2B2,
DHRS7, RAI1, FOXS1, TMEM33, RBFA, HELB, ARHGAP27, PSMA3, GTF3C6, ARMCX1, CD36, CDC37, LYPD6, TASP1, HMGB2, EIF4G3, RPS7, USE1, ERVFRD-1, SHCBP1, FCN3, XPC, TFG, RABEP1, BAK1,
RAB5B, LAPTM4A, MTTP, POU2F3, SEPTIN2, JMJD7, BACE1, TIPIN, ENPP4, ARHGEF25, CYB561A3, TAX1BP3, CCDC83, DNAJC3, KCNE5, ZBTB45, KLHL32, IGFBP6, TMEM204, MPHOSPH8, KRTAP10-6, F11, TUBGCP6, PLIN2, CRIPAK,
RAB11FIP3, SIPA1L1, JAML, FOXC1, ASS1, MS4A7, RGS21, LOXL3, NMNAT1, BMP4, GSG1, TEX30, PCNA, SCN1A, ZNF443, CENPB, PSMD6, UCP1, TRAJ61, MICOS10, TENM2, CHDH, UBXN2A, PPOX, ACBD5,
REC114, USP29, SRF, TESMIN, PARD6B, BCORL1, OGN, CCDC7, ZBTB25, ZBTB33, MAPK3, ZSCAN18, GSTP1, PPM1A, FRMD3, PET100, TSPAN33, PNMT, FARS2, MED6, TONSL, ZRSR2, NHSL2, CBFA2T3, CNRIP1,
USH1G, ATAD3A, TAF6L, FAM161A, VPS25, MYC, RWDD3, DNAAF10, ASL, CPNE8, DNAJB1, UGT8, MORN3, ZHX3, UFD1, TMBIM6, CNNM3, TMEM175, PYDC2, CHRNA6, WDR26, STAT5B, INTS3, TRAM1L1, CCDC120,
PRSS36, UBE3D, HSF1, NCMAP, P3H4, RBM3, AGRP, ATP6V1G3, PACS1, TNNT3, MAF1, SLIT1, MICAL3, TMEM60, KDM8, ANGPT4, FUNDC1, YPEL2, SLC16A13, LGALSL, R3HCC1, POU4F1, MED15, LY96, JMJD1C,
TLR9, PCSK1N, PDSS1, LTC4S, PLPP4, PLA2R1, IGHV3-53, PPP1R3F, CARF, TMEM185A, TIAM2, OPRK1, RANGRF, MMP1, GJA5, CACFD1, SHISAL2A, KDM3A, CACHD1, SETD1A, MEX3D, SNX19, MFF, PLXDC1, BAP1,
EME2, SNX2, SLC4A1, KLHL42, KBTBD6, NIPSNAP3B, CCSER1, PAN3, ITGAD, EMILIN2, P3H2, GIGYF1, RENBP, KALRN, FAP, SLC35F6, LIMS2, SNX29, GOLT1A, EXOC1L, PSD3, HSPB6, SLITRK1, H2AC25, SLC37A3,
RPTN, ADGRG1, ZFAND1, VWC2L, TPCN2, EFCAB12, SLC15A2, GON4L, SH3BP4, MRTO4, MAD2L2, MAPK10, METTL4, RUNDC3A, NOP14, EPHB4, PNPLA2, SLC35A3, ADM5, PYURF, KCNK6, OR8D4, NPEPL1, PDE9A, SH3GLB2,
ABCD3, ARL6IP6, RAI2, RETSAT, NUP62CL, B4GALT1, VPS4B, ARAP1, CDCA5, MAP2K3, NIPSNAP2, GLUD2, CACNG8, GPD2, LEPROTL1, PLEKHO1, CABIN1, METTL17, REM2, TMEM242, TMEM139, RMC1, SDHD, RPL10A, XPO1,
LILRA5, LPXN, DZIP3, SNX16, ADPRS, ARL2-SNX15, ARMH1, JUNB, IL17D, NIPAL4, CWC22, TIRAP, CAPS2, TAB3, VMA22, DVL3, TUT4, ANKRD36C, SEC31A, VIM, MICALL1, HSPA14, LMLN, PABPC1L, ABCD1,
PUDP, FXYD2, LRP12, SRRM1, MAN2A2, SLC4A11, AMACR, TMEM163, LRRC25, CRYZ, IGF1, SLC4A1AP, CKS1B, MS4A14, PTPRG, GLI2, ACSM6, P2RY14, KLK6, CCL7, TBL1XR1, MLF1, PALM, UPF2, ZNF764,
HSD17B8, SYT6, UNC79, PGAM2, LTA4H, PCED1B, S100A9, COPS9, AKIP1, NUDT13, PABIR2, LSM14B, OR4D11, OOEP, SMIM35, TBC1D13, E2F1, IMMP1L, MAPT, TLE5, H2BC12, SLC27A3, ZNF324, DDX59, ZMIZ2,
NSF, RNF7, DOCK6, TRAV12-3, SYT10, NTAN1, MATCAP2, F2R, PTPN4, HOXB9, ATP2C2, ANHX, FAF1, CDC42EP1, C20orf203, CFAP157, DAPK2, MYT1L, CAMTA2, INSL3, FAM89B, TTI2, EEF1G, SPAG5, MICAL2,
ALG10, SELP, RAB4A, WSB1, EXOC4, PPA1, GSTO2, CYBB, CDH16, PPP1R3A, SLC49A4, AUNIP, KLRD1, ATP5MC1, SIGLEC9, ZNF83, ZNF586, CLDN19, SPMIP7, PAPOLB, CALU, RPL39L, AQP4, FAS, TNFRSF11B,
HINT3, GRIN2B, ITSN2, IGLC1, GPR139, SP7, DCUN1D5, STARD6, NOL3, MRPL43, TBC1D17, TSR3, ANGPTL1, SIGLEC1, SYT16, BET1L, AP5Z1, ZNF283, TRAPPC13, HSPB2-C11orf52, PAK6, UBXN1, BCAS2, CCDC152, RNF11,
COL9A2, GOSR2, SLC9C2, KSR2, RUNX1, RAD54L, CHEK1, TNIP1, NPHP1, DNAI4, PBX2, ASPDH, C9orf152, LIG3, THG1L, PDE1A, COA1, ABCA6, C3orf36, MCCC2, IGLV2-23, KIN, GP1BA, EBLN1, G6PD,
FBXL17, CPSF4, NIM1K, CCL22, DDX52, NHS, MPZL1, CNOT2, YBX3, IFIT2, CD3G, TMEM41B, LHFPL4, RPL9, MYO1E, PTCHD1, SPIN3, RNF126, DELEC1, KCNK13, KCNH1, IST1, MRPL55, PIGK, GAN,
ERCC2, DPP4, COPRS, ZSCAN12, OAS2, BLOC1S5-TXNDC5, NDUFB1, ADAMTS15, ERBB2, RAB5A, SLC25A4, DCTD, P2RY2, TRAV22, SGMS1, ATP13A3, ARHGEF2, OGT, NICOL1, GARNL3, WAS, DDHD2, RPP40, ZNF850, MYO18A,
SNX30, TKFC, UNC93B1, SAXO6, LMNA, ZNF491, ASNSD1, C2CD4C, ENTPD1, CFAP46, PTPN1, ATXN1L, NDUFB6, HERPUD2, UBE2D1, PNMA2, CD1A, ACSM3, MCM6, ITFG2, IL40, ABCA1, MTMR7, ATP2B3, C3,
PTPRH, ILDR1, POLD2, ZNF346, LCP2, HID1, FOXB1, SCD5, ZNF500, SLC10A2, ISG20L2, PARP12, GEMIN2, PUS1, IGSF8, SLC16A5, PPIL4, GNG4, SSR2, SLC17A4, MEIKIN, RFFL, SLC45A3, ACSBG2, TRAJ59,
RCOR1, TMOD2, CNTNAP3, OAF, XKR5, DCN, SF3A1, RAP2A, SGPP1, HRH4, GSAP, RTN1, ELP6, MORC2, LYZ, SETX, SPACA6, XRCC3, FOXJ3, SLC4A2, ACKR3, CALB2, SELENOK, RBMX, RASL11A,
PCGF5, KRTAP12-3, TRIM8, WWC3, CLTC, SLC15A1, DLG3, ARHGDIG, GPR162, KIF11, SMARCD3, UGT2B15, HUNK, ZNF19, TM2D3, MGAT5B, NADK2, LEMD2, MOCS3, SNAP23, MED8, KXD1, THRAP3, LIME1, TLR6,
PPP5C, SNU13, CXCR4, BOLL, MAGEB2, HHIPL2, ACP6, PABPC4, TAS2R7, CUL4B, PGK1, RASGRF2, ASXL3, TERB1, SHMT1, MSANTD1, RAD51B, NELFA, HSD11B2, VPS26A, KCMF1, TSC22D1, SCAND3, NSUN3, ASCC1,
CA13, WFDC2, RGS17, C6orf120, PRDX1, TCOF1, GNA15, DNLZ, RFLNA, FANCG, TANK, VAMP7, GSDMC, SLC8B1, STMP1, MAPK8IP3, SDHAF2, MORC3, ZBTB10, FBXL6, TMIGD3, SPAG8, ATG16L1, EVX1, VPS26B,
ZBTB5, PRKACB, TMEM177, GARRE1, RNF185, SLC35A4, PRR23A, LRFN3, TPI1, MMP15, TYK2, KRT26, SOHLH2, VRK3, TNFRSF6B, WDR36, RCOR3, DMRTB1, PPP1R9B, CXCL5, C17orf75, C10orf105, RPP14, ADIPOR2, POM121,
SLC29A1, THRA, ABHD13, FEM1B, SLC39A4, EMG1, RNF5, HSPB1, IGHV3-64, CD72, EP300, RGL1, MYO9A, RPGR, CDS1, CEND1, STPG4, TCEA1, PLOD3, AQP7, RBM23, MRE11, PP2D1, PFKFB3, DNAI3,
PPP4R4, SEL1L, GABPB2, TOP6BL, PGM3, HEPACAM2, ZNF860, ZNF547, GTF3C1, PRELID2, FRAS1, CARD14, H2BC11, CDKN2C, CCR3, TOMM34, OR52N2, GCC1, EPB41, HIPK3, SELE, SPINK14, NR0B2, TRBV13, PERCC1,
IKZF4, NIBAN2, DIRAS3, RDH12, DOK4, CP, DOCK2, RGS1, DENND5A, FOXI3, VSIG2, ZDBF2, OSCP1, IGHV4-61, CDC14A, BCOR, TP53RK, BMPR1A, NMRK1, FCHO2, FLRT3, THEM4, ZNF687, FAM187A, PAK4,
MYH14, NUBP2, DMRT3, MAML3, TRABD, C7orf25, KLHL4, TIGD3, EEF1AKMT3, FBXO39, MIA3, INTS6L, LRRC7, GRIA4, HSPA2, FAM3C, UQCC4, ZNF774, ATF1, ZDHHC8, NRTN, TIGD7, ZNF765, NOSTRIN, CBY1,
MAP4K3, SLC32A1, TEKT5, KLHDC8B, SNX13, KCP, RUFY4, GNA13, EDN2, DNAAF9, ARRDC4, COL8A1, TRBC2, PHTF2, TEX55, CLIP3, RPP21, SMURF2, DNAJC5, KREMEN1, ZBTB22, DNMT3A, NALCN, TEAD3, RC3H1,
C15orf62, C12orf60, CSE1L, SRSF11, SLC30A5, RADIL, LRRTM2, LDB2, PDZD11, CMTM8, G3BP1, MAD2L1, SEMA4C, MYRF, SEMA7A, RUBCN, E2F5, OR10J3, MAGI3, COQ3, CCNYL1, FBXO6, MS4A3, SLC20A1, OR8B8,
PRDM4, PMF1, GALT, PTPRCAP, RBBP7, DTNBP1, PALD1, PIGM, SPRED2, DKC1, MRPS16, ARHGAP42, DGKK, ZP1, NUP155, NFE2L1, IL6R, TXN2, SETD7, PNPLA5, LUZP1, BBC3, IGLV1-47, PCNX4, PLEKHA8,
ZUP1, STK4, CHST9, MZT2B, CEP95, MST1R, MEAF6, FILIP1, MPP7, RFX5, C8B, DRD4, SNAP29, PHF6, ANO9, PHYHIPL, EPHB2, PTRHD1, MERTK, ZSWIM2, YWHAH, CEP41, HYCC1, FGF3, FAT3,
MYSM1, TRABD2B, CEP57, BMPR2, NIFK, NFE2L2, IL6, UFC1, DUOXA1, PRDM2, RUNDC1, OTUD7A, TKT, CTSK, C6orf58, ANKRD29, SIRT7, PTGER4, SNN, CADM1, PLEKHA1, COLGALT1, SLC9A7, FANCD2, CES5A,
DCTN3, SFRP4, MAP3K5, PCYT1A, PDS5A, SPATA18, IP6K3, CST5, MAP3K11, PGD, TMEM38A, GNGT2, CACNG6, SMG7, PIK3AP1, NPAS2, FOXM1, NUDT1, PPA2, ZNF664, SAFB, MYO10, PIBF1, SLC33A2, SNAPIN,
UCK2, MRAP, NGDN, ENOSF1, TIPE1, GLRX3, RNASEL, NR6A1, SGF29, SLC68A1, DENND6A, METRN, COL3A1, COX6C, SYNJ1, FCHSD2, NOP58, C1GALT1C1L, ADORA2B, FAM194C, SYNGAP1, NRP1, ALKBH5, TLR4, PLCXD2,
ZNF596, GET4, MT-ATP6, RNASE8, ADAT3, ANKRD30A, NTN5, SPACA1, CFAP43, FMO3, ZNF622, MTUS2, MAPRE2, KLK8, FKBP8, ASB7, FBXW2, PLEKHG2, ZNF668, EBF3, SELENOF, FTL, IGFBP2, LMBRD1, CHD9,
SUCLG2, NKAIN2, SOX21, EXOC1, CAST, GALNT18, DRC9, MT-ND1, CENPA, ETV7, SPATC1, CNTN1, KAZALD1, TBXA2R, DNAJC13, MVD, C9orf78, ZNF432, PANK2, COL26A1, PLXNC1, S100A16, OR4D1, DHRS4, PCSK5,
DOLPP1, DPYSL3, DLEU7, MRPL57, FGF6, AP3S1, PDK1, LCK, ARLN, KY, RRAS, COMP, DAO, USP37, CBX8, MCHR2, RABEP2, ADCY7, CDC42, FTO, TSTD2, VMA21, CDADC1, ZNF143, VEGFA,
LYG2, EIF2B4, SSNA1, RABEPK, VAV1, SUMF1, CBFA2T2, LAT, NNT, ABCC1, CCDC66, IGHV1-69, CYTH1, NUDT2, DCD, NDUFS3, UCN2, DLK1, MFSD8, XPR1, PSPC1, BARD1, CHP2, C8orf82, SLC12A3,
MICAL1, HECTD4, SP3, SIK3, FUS, TUSC2, JMY, TMEM158, IWS1, WDR1, RAD54B, GRB10, ZNF561, RIMKLA, LAMC1, SOBP, POLR2D, TRBV24-1, SLC40A1, CELF6, CDC25C, C8orf44, TES, MAGEL2, ADAD2,
ZFY, RNPEP, HUWE1, TRAPPC9, PPIL6, COPB1, PRAF2, R3HDM1, SMPD4, TMED5, SPESP1, DNAAF11, YIPF7, EEF1A1, C6orf141, PORCN, PYCR3, COQ2, SH2D4B, CREBZF, IL6ST, TRIM6-TRIM34, SYCE2, FLT3, GLUL,
ATXN3L, ABCB4, TAOK2, NFATC4, ODAPH, DPEP3, ZNF304, MAP3K20, HHLA1, ZNF511, MBIP, WNT2, SIGLEC15, TERB2, SFT2D1, ONECUT2, ADGRF1, TXNDC12, LPIN2, SLC23A2, COL25A1, ENY2, PRRG2, ADGRG6, MYBPC2,
UBE2E3, SHC1, RPL31, USP14, TUBGCP4, NEMF, ARPC1B, SCAMP2, TMEM101, TAPBPL, GIMAP1-GIMAP5, SNCG, KNL1, IL21R, SRRD, PHC2, DNHD1, TRANK1, FKBP14, HLA-A, NPR2, TRIM55, FUBP3, EPOR, POU3F2,
SSTR4, BBOF1, TRGV9, ELAC2, RTRAF, LST1, CLASP1, UQCC3, TBC1D2B, ZNF75D, IQCN, PRAME, RAB9A, NUP35, RNASE4, CFAP96, SH3BGR, PNOC, NDUFAF8, FHIT, JPH3, RRP7A, HDAC2, GPR174, TFB1M,
POLR2J3, UXS1, SLC16A2, CCDC24, GTPBP2, RANBP9, RAB40AL, CRNKL1, PICALM, PLGRKT, OPRL1, TXN, ARHGAP20, DSN1, FGF13, FAM89A, FAM219B, STAB1, TMEM198, ZNF446, ZBTB44, GPR27, SWI5, NXPH2, ZNF211,
PIK3R3, KLHDC9, AJAP1, RBMS1, DEDD, EXOSC7, CARD9, CERKL, CA10, OR8B12, SFMBT1, SAE1, TRAJ7, SLIRP-OT1, TDRD12, TMEM95, EVA1B, TRAV25, CENPV, RSAD1, SEH1L, PIMREG, SPRED3, SCG5, CACNA2D3,
RILPL1, TRMT44, ATP6V1G2, AVPR2, MORF4L2, ARPC2, C19orf25, ABHD14A-ACY1, APOD, ZNF25, NTPCR, ANKRD7, CRB3, SHE, YTHDF2, MYRFL, CD274, MYO19, LDB3, HSPE1-MOB4, TCP11L2, STRIP2, ELAVL3, MRPS9, SLC2A9,
ATP1A4, GABRR1, RHEX, RNF220, IMPDH2, MTMR14, CEL, WDR25, ERV3-1, GTF2E1, TRPM1, TMCC1, APAF1, TPRA1, BCL11B, STK24, PRLR, C1orf210, PRR27, SPAG9, DBR1, AR, BHLHE40, VCF1, TMEM70,
LRPPRC, CD300LG, SDCCAG8, GPR39, LRSAM1, ZSCAN1, SLC67A2, ZNF66, DYDC2, PSMF1, NLE1, NFIL3, GBX1, EIPR1, DDX20, LRRC69, ITPKB, NAGLU, SULT4A1, UNC50, ANKDD1B, MYL9, RMI2, FLVCR2, BACE2,
AQP5, FFAR3, GPRIN1, ARPC3, USP47, ARF3, RRN3, NUP58, PPP1R3G, AGA, PIK3R5, SCAMP4, SLC19A1, NARS1, ZNF782, NPC1L1, MGAT3, PKIA, PLCD1, ZNF382, TMEM270, BCL2L12, ADAMTS1, KEAP1, CORO2B,
PLEKHA5, HAGH, TMC6, STAP1, ZNF570, CRLS1, IL4I1, C10orf90, HSPA1B, DR1, E2F2, BANF1, DLG4, PNLDC1, PSCA, PTDSS2, OPN1SW, NFXL1, MROH5, SARS2, CLN6, EIF4E1B, MACROH2A1, TIAL1, JRK,
DNAJC9, NUP153, COL8A2, ZNF652, ETFRF1, LAMA2, NECTIN3, SKOR1, ADA2, SH2B1, FBXO48, FPGT, THSD1, MGAT4A, ANK3, EMILIN3, FBLN2, NLRC5, GRK6, FKBP1A, PRSS41, CLDN1, LINGO1, RNH1, RPL10L,
TMEM253, SPRR2G, FAM107B, PXMP4, TINCR, POLE, S100A10, FAM13A, HEXIM2, ELP3, ZNF112, IQANK1, GLIPR1L2, DPYS, CA2, PIGT, HS3ST3A1, DDX1, SF3A3, SAP18, ANKRD16, GOLGA2, CFAP410, SPATA16, EDIL3,
CLDN5, TFAP2A, DNAJA1, TREML1, LY86, EPAS1, P2RY6, MAP1LC3A, DUSP28, ASTL, ART3, EVC2, CPA1, BRD8, PTTG1IP, ROS1, ORAI3, RGS7BP, BNIP1, CHCHD6, PCED1A, CHD2, POMK, TRBV23-1, PTPRA,
AHSP, SLC39A3, FAM221A, FOSL2, SF3B5, CHIC2, SMIM12, TPR, METRNL, CHRNA4, ANKIB1, TPGS2, APOBEC3A, TCF20, DCAF16, RALA, LACC1, PAF1, PHF21A, TMEM50B, PGBD4, PROCR, ANKMY1, GLB1L2, LRPAP1,
CDIN1, IDH3G, SERPINB7, BAG3, IL20RB, SLC22A4, FATE1, ST6GALNAC2, PAIP2, YKT6, ALKBH1, RPS24, DCDC2B, SLC71A2, IGHV3-64D, PIERCE2, ZNF30, TACC2, CD300H, UQCRQ, PDE11A, ATP4A, FBLN7, CSNK1E, BAHCC1,
BLOC1S4, PLS3, LTBP2, KDM1A, BCL2L2, ATP5F1D, PPFIBP2, ACTR5, SLC16A10, CCDC50, CDH6, CBARP, PHF2, PRKD1, CD200R1L, CXCL6, RBMS2, NFYB, PAMR1, SPPL3, IL7R, MYCL, CHCHD5, RASSF4, TTC5,
VDAC2, VAMP2, TAC1, APC, CD80, CEP43, MAP2, ADAMTSL2, STRBP, IBTK, CCDC191, LRFN1, AK2, MIDN, PACRGL, CFAP298, PNPO, FKSG62, DROSHA, DSCAM, SPRR2D, IPO5, KRT38, CCDC102B, FAM186B,
AGO4, DOCK5, BAX, TYW1, PTPRM, TFF1, TSEN15, TTC24, WDR18, SLC5A6, HBM, ZSCAN26, C2orf15, MME, ITGA6, TTBK1, SEC24A, RRM2B, ST7, MAP3K9, BMP1, SLC60A2, EVPL, PNPLA8, MRPS22,
CCND2, MAD2L1BP, DOCK8, PANX2, P4HA2, SPATA32, NFATC3, MEMO1, MORN5, FAM117B, RGS2, GTPBP6, TDRP, HK2, GRAMD2B, GPN2, SMTNL1, AACS, EIF3D, JAM2, SMOX, NINJ1, SLTM, SHROOM3, C1QTNF8,
ERP44, BIRC6, SLC4A7, RNF141, SMG6, ALKBH2, STK31, ARHGEF39, TGM1, HORMAD1, FES, RASL10B, IPCEF1, ZNF768, CNOT7, CACNG4, KLB, P2RX5, IPPK, KLHL28, FADD, VPS33B, SLC38A1, ARF5, CCDC125,
CDK10, MANSC4, CENPT, DLEU1, SMIM13, MAPRE3, ZNF862, SKIC3, PPP1R7, ACOT7, DRAP1, DOCK9, PPP1R42, TMA7, S100B, DMTN, MRGBP, ME1, SYNGR2, C1orf216, ART1, FGD2, APH1B, ADAM12, FAHD2A,
SFT2D2, CFAP91, BLTP3B, GUCY1A1, MCM3, TYW1B, CELSR2, GFER, RBM27, HTR3D, KCNB1, SPC24, CLEC4M, CFHR3, PGRMC2, DNTTIP2, ROR2, STK3, PLK2, ZNF264, INAFM1, PKP1, GATA2, ADGRV1, ZFPM1,
LRRN4, HOXD4, DEXI, TTLL4, IL1A, BAALC, NQO1, DLGAP5, GRIPAP1, PSMD2, C8G, WASF3, ZNF189, EAF2, LIMS1, TM4SF1, CNGB1, ATP6V0C, MEF2C, ATAD2, COQ10B, NBAS, ZNF629, PIP5KL1, CREG1,
KNDC1, VSTM1, NUDT5, RNF146, ELAVL4, YIPF2, HSP90AB1, TLCD5, CFAP61, RNF213, CAPN15, TRAPPC2B, OSBPL2, NAMPT, GSTM3, IGHV7-81, NSFL1C, C8orf34, SYPL2, NME8, MADD, GLI3, STRADA, SH3KBP1, RHOG,
POFUT3, RPS19, NSG1, PPP2R1A, RINT1, UQCC5, IPO11, CPSF3, SPRR5, MARCHF2, NLRX1, CCNE2, HPX, RBIS, TMEM130, C8orf76, GPR4, SLC16A6, SH3BP2, HEY2, GK2, RNF19B, DIO2, FNDC4, SERF2,
SMARCA2, NCBP2AS2, MEN1, TRAJ43, TSHR, PSMA6, HINT1, DAPK3, CLK3, CDCA7, TARBP1, IFT70B, RARRES1, SLC35E3, ANAPC11, RAPGEF2, ASTE1, STMN1, KCNMB2, KBTBD4, ZNF426, PPP1R36, COPS7B, ABHD5, PDHB,
NUAK2, TOE1, RBM22, ZNF738, PRR35, KLF14, CXXC4, CCNB1, LRTM2, MAN2B2, DBI, GFM1, EPHB1, CCNL1, IZUMO1, PAWR, ISM1, ZNF345, RAB39A, CYP4F8, C9orf40, SCARF2, LGALS3, TIGD1, GCSAM,
TBXAS1, RPS17, TRIM63, GDAP2, OFCC1, MAPRE1, CEP44, CHRM2, ITGA1, SCGB1A1, NET1, TIMM23, CCDC9, NEU4, C20orf202, AKT1S1, EEPD1, ZPBP2, MMP19, MRI1, TYW5, DMTF1, ELF1, EPHA8, PDCD11,
SPRR1A, TUBB2B, NIPA2, RXYLT1, RPL41, IDI1, DMBT1, ZFAND3, MYO1A, AHSA1, CASP6, CACNA1C, PRIMPOL, TRIM29, OCLN, ZNF132, MAPK8, ITGAX, E4F1, MAGED2, HSP90AA1, TMEM268, CDC42EP3, FBXO11, ITGB8,
PLEKHM3, COX7B, VPS37A, COQ9, ACVRL1, FAH, RBM5, ALOX12B, CHRM3, FBXO17, CLCN6, TMEM121B, CCDC81, HLA-DPA1, MTCL3, TLCD1, C6orf132, FOXR1, C9orf85, C16orf86, PLCZ1, QTMAN, BRD7, ENPP5, RAB31,
BABAM2, MRC2, UTP4, CCR4, VPS72, CCDC174, GDF5, COL12A1, STMN3, TSNARE1, EPHX1, COPS8, TXNDC5, ASPG, PPP1R11, NOMO2, VSIG10, RPRD1B, SYTL5, TTC38, IL25, ATP11C, ZNF776, MSANTD2, CAMP,
TTC39A, SNRNP27, STIMATE, SH3PXD2B, THRB, ATR, MCU, KCNK3, ADNP2, ANAPC15, PRDM9, GRTP1, CORIN, FUT8, IRF5, USP8, PARL, FAM167B, COL21A1, ANKRD10, ETFBKMT, SOWAHC, HYLS1, FAM177B, NPHP4,
RET, SGSM3, NUMB, SERP1, SLC30A9, CDC20, PDGFRL, DHCR7, DUSP18, TSFM, LYSMD2, KMT2A, TNR, PLK1, TK1, TBP, STX18, HTATIP2, GPR88, SLC29A2, POP5, ACOX2, TNNT1, CYP8B1, CMPK2,
RPS29, FTSJ1, ACBD3, FGF16, HCAR1, GNB5, ANKRD13D, EXOSC9, LRCH3, RDH10, GP6, CLN8, ENOX1, HLA-DMA, INO80B, HS6ST1, IFRD1, ZFPM2, TRAJ50, WT1, OGDH, MAGI1, RUBCNL, HIP1, RCAN3,
CHGA, REC8, OR4C12, TBX2, ELAPOR1, ODF2, OSBPL11, SPATS2, TENT4A, SUSD3, ATG16L2, RNF152, CRELD2, RAD9B, DNAJC21, RHPN2, AMDHD2, JOSD2, FEZF1, USP33, SRP14, CCR5, LTB4R2, PPIL3, EIF5B,
CTDSP2, ALDH1B1, GOLGA3, GJC2, OSTM1, OR6C70, ATP6V0E1, MATN2, QTGAL, ZER1, MTHFD1, POLG2, THBS3, MGME1, RGS11, KCNG1, IFNLR1, EPB41L3, H3-3A, SRA1, CD81, TCF4, CC2D1B, ZNF518B, LBR,
H2AC7, GEMIN5, PPP1R35, MFN2, GRID2IP, SPTLC3, COL23A1, KCNIP3, SLC15A3, SNTG1, ZNF44, MGRN1, MDC1, TNIP3, EPHA10, OXA1L, C2orf76, STRN, CRIP1, PPP3CB, ARGFX, NUDT6, ZBTB39, HSF2BP, C1orf94,
FBN1, PLAC9, TMPRSS15, UTP11, PPP5D1P, TRBV10-1, GASK1B, ZZEF1, FMNL2, CADPS, TSG101, CBLN3, OSBP, ZNF785, RNF38, QPCT, RYK, GDI2, SPHK1, KCTD8, CARD6, DENND10, ZNF442, ZNF155, DDX41,
FBXO31, EMCN, THADA, MAP10, PROX1, RSRC2, IFNL3, TBX19, FHL1, DDX4, SAMD15, PRPF39, CCDC88A, S1PR3, APOH, DNAAF6, SLC10A4, NPAP1, MIOX, MBNL1, SRPRA, HMG20A, CRLF3, MAP3K13, MKRN3,
NGRN, RNF14, SLC19A2, NKX2-3, PTGR3, MRPL35, HDHD2, TNFAIP3, MARCHF6, CD163L1, GOLGB1, RFPL2, CCNT1, ENTHD1, TNF, ITPRIPL2, TGFB1I1, HCN3, PKN3, ZBED11, UBA6, PCOLCE2, ARMCX4, PEX7, FBXL14,
IGFN1, UBE2G1, TTC33, PIH1D1, ZC3HC1, IGHD, CKAP4, MATN3, HTR7, SLC66A1, STEAP3, RGS10, CANT1, CHRNG, UBE2V1, FRMD4B, SPACA7, PRDM6, PIGA, EFCAB7, EID2B, PPP3CA, ACADM, AIP, SYCP2,
CROCC, ACTR3C, EXO1, GAS7, AKR1A1, ZKSCAN3, CCDC137, STX11, ERH, PBRM1, GLIPR1L1, GPR84, IL36R, PREPL, DRG1, PKDCC, LIPC, AFAP1L1, PTK6, TFR2, ZCCHC24, VAMP5, MECR, PLAU, RBM43,
SLC52A2, DYTN, TMEM17, NDUFA10, HBZ, TRIP13, SCIN, PTPRZ1, PAPOLG, IFI27L1, FMNL1, FEZ1, FUT1, TMC8, RPL37, PRM3, UTP23, DHDDS, ADNP, NT5M, MACROD2, ZNF577, DNAH12, ATAD1, CMPK1,
TMEM238, ARHGAP12, RFX1, PRR5L, PHLDA2, ZNF552, PARVA, BAG6, ERICH5, POLR3G, ZFHX4, LCN2, ZNF230, PLEKHJ1, CIAO1, ZSWIM4, SLC35D1, PHLPP1, CDC42BPG, LHCGR, SSUH2, APOBEC3C, RAB11B, HMGB3, PLPPR2,
PIGQ, DNAJC25, TPBG, ETV2, P2RX4, DPEP1, CATSPER4, TEK, SNX15, NBEA, ZNF879, CCDC57, CDO1, BHLHE41, CD5L, ZDHHC1, JOSD1, LIPG, OR2AT4, SLC9C1, MXD1, MSTO1, TAP1, STIP1, HSPA4,
NBPF3, PASD1, H1-10, ALDH7A1, ZNF214, JPT1, RELT, HCN2, PAN2, TYMP, LOC114841037, CSNK1D, PDCL3, CCDC178, RPS23, VWA5B2, NPHS1, SDR42E2, PGBD5, KRTAP2-4, PXT1, ZNF439, PIGS, HFE, ZNF705A,
YY1AP1, BTG2, SACS, CTTN, RUMY1, RAET1G, HYAL4, IL16, QSOX2, APOC2, USP9X, SLFN12L, LSP1, TOMM22, RPL23, SYMPK, CCNC, LENG8, ZNF516, CUEDC2, ECHDC3, MEPCE, TLCD4-RWDD3, ECI1, MISP,
PHB2, CBR1, TBC1D10B, RNF157, FNDC10, TRIM31, FOCAD, ZBTB47, TRUB1, CRABP1, EFNB3, PAX5, DCAF11, PVALB, RGS3, ABI1, RESF1, PALS2, ZNF713, MAP3K7, RNASEH1, GLIS3, DARS2, NEFH, GPX7,
NXPE3, PALLD, SRSF8, CAMK4, ZSCAN30, HEY1, MVB12B, PEDS1-UBE2V1, ROCK1, C2, MSL2, TAS2R40, TNFSF8, STT3B, EBP, AXDND1, CFAP20DC, SHOC2, CLCNKA, CNR1, S100A12, SELENOT, ITGB1, ERICH2, CLEC3B,
PGM2L1, SPEF1, ANKRD12, PPP2CA, SENP3-EIF4A1, ZNF646, ALS2CL, STAC3, C1orf122, RASSF2, SUCLG1, GRHL2, NIP7, MARK4, NKAPL, TLR7, ARL4A, LIN54, PPFIA1, RANGAP1, UNC13B, PROK2, GNG10, IFT81, CNOT11,
OR14A16, M1AP, C1QTNF1, ASB16, HRCT1, SERINC1, TRBV30, CFAP126, ONECUT3, ENO3, METTL24, R3HDM2, HIGD2B, PNPLA4, ASPM, CYP2C8, PTPN9, NCAPG2, CORO7, LINC03041, PLAUR, IFI27, VTA1, IRF1, CPA6,
DUSP22, NELFB, PFKFB2, NPTN, TULP4, FJX1, CLEC12B, GATA4, TRBV6-6, CATSPERD, MYCBP2, TRIM33, ANXA4, PAX6, EML3, GALR1, TNRC18, RNASEK, RNGTT, BCAP29, TYRP1, DUSP15, EPB41L4A, NECTIN1, TMEM63C,
PISD, CCNG2, PLCB3, POR, IKZF5, BRWD1, CGNL1, BZW2, ACP3, TMEM232, SYT8, PPARA, TTC9B, GPR12, JAKMIP1, FBXO4, MNAT1, HECW2, RSKR, NCOA6, SLC35B2, ADAM8, CDKN2A, GBP1, FGFBP3,
POU6F1, IGLV9-49, ITPRIPL1, DHX33, MRPL22, C19orf38, ZNF592, ZCRB1, DNAL4, PDLIM7, ZNF107, KCTD15, MYBBP1A, PRMT3, DSG3, PGCKA1, PSMC1, GAS6, TMIE, LAMC3, SCPEP1, BIN3, DGAT2, WDR43, ANAPC7,
SGCA, HERC2, RAB7A, RNF150, SLC2A3, ZNF224, RASEF, GPR180, RGMA, ZMYM4, FBXO21, FBXL4, RNF39, RAP1GDS1, EXTL2, MILR1, VAMP1, RIOK1, AP1S1, TPH1, ARHGAP23, CSRNP2, ALDH3B1, ZNF808, IL3,
MKI67, POLA1, RPL29, CDKN2D, B4GAT1, TAS2R38, SALL3, KRT76, UBE2M, TM7SF3, CDON, ALDH1A3, LSS, SLC2A4RG, NKX3-1, RSBN1L, TSHB, NUDT14, SELENOS, ZNF302, MTR, FCRLB, HDX, SARS1, MOV10L1,
MARCHF9, PTGDS, DUSP19, DEFB112, ZNF543, PANO1, CCDC112, MRPL21, TBX18, LRRC14, PDCD6, SCAMP3, PPP4R3A, EMC7, AGPAT3, CCDC28A-AS1, AASDH, CMKLR1, CCAR2, FGFRL1, CD37, ATP10D, CLDN16, DIAPH3, GPBP1,
MYL6, C19orf33, ZNF680, ZNF613, CHST14, ISCU, CCNH, SACK1A, MIS12, DAZAP2, ACTA1, OTULINL, MAL, HCN1, USP53, PARD6A, DZIP1L, ELAVL1, STK40, NRDE2, SMC6, TOP1, ZNF431, FH, NSL1,
IL1RN, ZNF775, YIF1B, KIF3A, SENP1, BCAS3, MEIS1, CCT5, LANCL2, PITHD1, HEXA, FYB2, RANBP6, CIART, TBR1, WHRN, HES7, IAPP, PARM1, SDHB, ABCC8, TMEM132D, CFAP45, EDF1, QSOX1,
KDM2B, TLL2, TRPC7, TSEN2, HOXA5, ARMC8, YRDC, MIIP, TNRC6A, ADAMTS12, RAB4B, NKIRAS1, PHLDA1, SCN9A, PEX11B, SNX21, MED20, CIPC, CD24, COMMD1, SLC25A36, TARBP2, DNAJC30, NAA11, LIPT1,
CCNA2, FMR1, ZFAT, CLUL1, INO80B-WBP1, TENM1, VSIG8, LTK, CFAP92, ADCY8, BRWD3, IP6K1, PPP2R5E, IQCK, KDM1B, OPRPN, SMIM7, MSRB2, FAM114A2, METTL2A, SLIRP, UPF1, MAN2B1, SEC61B, DHX34,
ARMH4, CCDC141, CALD1, CDKAL1, PRKAG3, SORBS1, PTBP2, NBPF19, AMOTL1, ZZZ3, TRAPPC5, U2AF1L4, ADGRL2, NEUROG1, HDIP1, BTBD7, RELCH, MSMO1, ITGA8, SLC48A1, SUPT4H1, PSME2, ENTPD8, SHC2, EXOC3L2,
KCTD5, PYM1, HDHD5, NME1, ADGRL4, RASD2, MED12, SEPTIN5, HSPBAP1, TM2D2, RAB11A, DNAH14, GRHL3, AAGAB, SLC8A3, GSX1, CPO, TRIP11, NSMAF, DMAC2, CFAP36, UBOX5, SRI, RIBC2, TMEM67,
ARFGEF1, GALNS, TRMU, MAGOHB, SFTPD, EXO5, TXNDC2, CEP170B, CLNS1A, ZC3H4, ZNF585B, NAGK, WHR1, POC1B-GALNT4, ZNF865, MICALL2, PSRC1, STX6, SPPL2A, EXOC3, ZNF582, OXER1, FGD4, AARD, ST8SIA2,
GPBAR1, GSS, HOXD1, OSM, BABAM1, SLC16A7, KMT2D, SLC39A9, SPTSSA, LIG1, MRPS11, SHISAL2B, EIF4EBP2, SEMA5A, WDR83OS, GK, MTNR1B, MSLN, PTCRA, TEP1, COL13A1, DTX4, CAMSAP2, COL2A1, ST3GAL6,
ZFR, ZFP36L1, MRLN, NACAD, RBP5, CDC42EP5, HDGFL2, MRPL46, RPE, HYKK, HOXB8, COL22A1, WDR93, PRKAG1, NUDT21, ASAP2, CEP350, IL15, ZNF292, COG7, YPEL3, TMC5, FBXL16, SAMD7, BUB3,
ZC3H11D, FOXK2, SVEP1, TPM4, PPP1R12C, SLC35H1, IQCH, KLF2, NUMA1, ZKSCAN4, SLC25A42, OPA1, IFITM3, CLCN4, PHF13, ATP5PB, PHACTR2, DHCR24, PNKD, RPS19BP1, MFGE8, MRPL33, TBC1D10A, MMP24OS, CTNNBL1,
CDKN1A, EEF1AKMT1, TMEM231, SCG2, CNTROB, COPG2, IL17RC, RBMXL2, DCAF15, PPARD, GFRA3, C19orf48P, DCPH1, ADAMTS4, CFAP141, CSMD1, NSDHL, OR8S1, TRIM69, EFCAB13, LYLDT1, LIG4, TUBA8, FMN2, BIRC3,
PRR3, EGR4, SPRTN, COX10, MARCHF7, IFI30, JUP, PLAGL1, TWIST2, BTG3, CCDC190, MRPS33, ARHGEF15, CPD, TMEM179B, TRAJ6, TSHZ1, MBOAT1, EIF3A, B3GNT8, SEPTIN7, SNTA1, NDUFS6, RNF166, ACAD10,
DNAJC4, JUND, KLK12, ARL1, LRRC42, DRAM2, KLHL18, TTBK2, H2BC26, ENC1, ZNF749, ZNF799, PUS3, EMP1, ST6GALNAC3, SPINT2, RHEBL1, EPB41L1, EPHA2, RRP12, RAB27B, CLIC5, CLPTM1, SOX18, CCDC34,
ACSS3, TPT1, OGFOD2, TMEM200A, ARHGEF4, HERC4, DRP2, DOK6, AUP1, HGS, RAB30, WDR54, ATG4D, PPP1R14C, ABR, DDR1, MED31, DNAJC6, ALKBH4, SH3GLB1, CDC37L1, TMCO4, MPP3, NUPR2, TMCO6

Transcription factor: TAL1 (TAL bHLH transcription factor 1, erythroid differentiation factor)
